GO term: glutamyl-tRNA aminoacylation
Species: Drosophila melanogaster
Database: Gene Ontology annotations
Description: The process of coupling glutamate to glutamyl-tRNA, catalyzed by glutamyl-tRNA synthetase. The glutamyl-tRNA synthetase is a class-I synthetase. The activated amino acid is transferred to the 2'-OH group of a glutamic acid-accetping tRNA. The 2'-O-aminoacyl-tRNA will ultimately migrate to the 3' position via transesterification.
Identifier: GO:0006424
Parent terms: is a tRNA aminoacylation for protein translation
Aspect: biological process
Evidence codes: IBA biological aspect of ancestor; IDA direct assay; IEA electronic annotation; TAS traceable author statement

Genes annotated directly (2):
- GluProRS (Glutamyl-prolyl-tRNA synthetase): involved in, IDA PMID:1756734; TAS PMID:26761199; IEA
- GluRS-m (Glutamyl-tRNA synthetase, mitochondrial): involved in, TAS PMID:26761199; IEA; IBA
